microRNA set: MCRIP1
Species: Homo sapiens
Database: miEAA, miRTarBase mature

microRNAs (22):
- hsa-miR-185-5p
- hsa-miR-1914-3p
- hsa-miR-3150b-3p
- hsa-miR-3175
- hsa-miR-3184-5p
- hsa-miR-328-5p
- hsa-miR-423-5p
- hsa-miR-4306
- hsa-miR-4644
- hsa-miR-4710
- hsa-miR-4728-5p
- hsa-miR-4779
- hsa-miR-4784
- hsa-miR-5194
- hsa-miR-6731-5p
- hsa-miR-6734-5p
- hsa-miR-6738-5p
- hsa-miR-6758-5p
- hsa-miR-6774-5p
- hsa-miR-6804-5p
- hsa-miR-6856-5p
- hsa-miR-8085
